Gene set: Cabergoline
Species: Homo sapiens
Database: Harmonizome dataset HMDB Metabolites of Enzymes
Description: An N-acylurea that is (8R)-ergoline-8-carboxamide in which the hydrogen attached to the piperidine nitrogen (position 6) is substituted by an allyl group and the hydrogens attached to the carboxamide nitrogen are substituted by a 3-(dimethylamino)propyl group and an N-ethylcarbamoyl group. A dopamine D2 receptor agonist, cabergoline is used in the management of Parkinson's disease and of disorders associated with hyperprolactinaemia. (Chemical Entities of Biological Interest Ontology, CHEBI_3286)
Link: http://www.hmdb.ca/metabolites/HMDB14393
Set type: metabolite
Association: protein-metabolite associations by manual literature curation
Measurement: association by literature curation

Genes (16):
- CYP3A4 (cytochrome P450 family 3 subfamily A member 4)
- HTR1D (5-hydroxytryptamine receptor 1D)
- DRD1 (dopamine receptor D1)
- ADRA2B (adrenoceptor alpha 2B)
- HTR2C (5-hydroxytryptamine receptor 2C)
- HTR2B (5-hydroxytryptamine receptor 2B)
- HTR1B (5-hydroxytryptamine receptor 1B)
- DRD5 (dopamine receptor D5)
- ADRA2C (adrenoceptor alpha 2C)
- HTR2A (5-hydroxytryptamine receptor 2A)
- HTR7 (5-hydroxytryptamine receptor 7)
- DRD4 (dopamine receptor D4)
- DRD2 (dopamine receptor D2)
- HTR1A (5-hydroxytryptamine receptor 1A)
- DRD3 (dopamine receptor D3)
- ADRA2A (adrenoceptor alpha 2A)
